Gene set: modulation by host of symbiont transcription
Species: Homo sapiens
Database: Harmonizome dataset GO Biological Process Annotations
Description: Any process in which an organism modulates the frequency, rate or extent of its symbiont's transcription. (Gene Ontology, GO_0052472)
Link: http://amigo.geneontology.org/amigo/term/GO:0052472
Set type: biological process
Association: gene-biological process associations from curated gene annotations
Measurement: association by literature curation

Genes (20):
- LEF1 (lymphoid enhancer binding factor 1)
- INPP5K (inositol polyphosphate-5-phosphatase K)
- ZNF639 (zinc finger protein 639)
- EP300 (EP300 lysine acetyltransferase)
- TFAP4 (transcription factor AP-4)
- POU2F3 (POU class 2 homeobox 3)
- CCL5 (C-C motif chemokine ligand 5)
- SP1 (Sp1 transcription factor)
- CCL3 (C-C motif chemokine ligand 3)
- SMARCB1 (SWI/SNF related BAF chromatin remodeling complex subunit B1)
- HPN (hepsin)
- SNW1 (SNW domain containing 1)
- HMGA2 (high mobility group AT-hook 2)
- TARDBP (TAR DNA binding protein)
- SMARCA4 (SWI/SNF related BAF chromatin remodeling complex subunit ATPase 4)
- CHD1 (chromodomain helicase DNA binding protein 1)
- TAF11 (TATA-box binding protein associated factor 11)
- HDAC1 (histone deacetylase 1)
- REST (RE1 silencing transcription factor)
- JUN (Jun proto-oncogene, AP-1 transcription factor subunit)
